Organism: Homo sapiens
Source: Enrichr library Rummagene signatures
Set type: gene sets mined from supplementary tables of open-access papers
Resource: https://rummagene.com/

Labelled down (1969):
LMOD3, CASP3, BRI3BP, COL6A2, NUDT1, PPP1R14A, TUBB6, NDUFAF7, ZNF394, BUB1, CTAGE15, RFPL1, CIDEA, TMOD1, TRMU, PRC1, STK33, ANXA11, TGFA, UBN2, GCAT, HEATR3, RYR3, SLC44A4, MINDY1,
LRP4, PRRG4, CENATAC, VWA5A, RBBP6, AMOTL2, COL5A1, TACC3, PAG1, TTL, ARHGEF3, CKMT1A, RBP1, EPHX1, CRIP2, SLC16A12, RFLNB, CENPF, ITPRIPL2, ZFYVE27, GABBR2, KBTBD2, THBS2, GATA6, LSR,
KIF14, PLA2G4B, FSCN1, SLC25A29, ZNF580, RFPL4AL1, SLC38A10, FASTKD1, NIPA1, KCNAB1, DISC1, COCH, AFAP1L2, RFWD3, LDB2, ROR2, STRCP1, ALPG, TNFRSF21, TMEM158, TRIM65, COG7, CSHL1, VWDE, DCAF8,
NFATC2IP, TRERF1, SLC5A8, INIP, NDE1, MKRN1, CCBE1, WNT9A, PLPPR3, PPM1E, VIM, HLX, DNM1, BRD10, CALD1, ZNF773, CLTRN, PLIN5, MPPED2, TRO, TOP3B, SULF1, USP46, ADAM15, SERPINE1,
SNCAIP, POLR3G, LEFTY1, CIP2A, DHRS9, NOX4, UBTD1, ART5, USP6, SVEP1, CAMKV, MORC2, PCSK9, INCENP, MIA2, P3H3, LOXL4, P3H2, HAS2, TSPO, MMP25, MEGF10, PHF21B, TBX2, FGF8,
BMX, FCGR3A, UBR1, ITPRIP, DENR, SLC39A3, TAF6L, HELZ2, RET, NF1, ACTB, PARP12, MIS18BP1, NMUR2, SLC6A15, PCNX2, RIPPLY3, CALB2, KCNA5, LUC7L3, NELL2, ATP1A2, CHRNA10, WNK1, IFFO1,
OCIAD2, GNAL, GPC2, MCM8, LHX2, CD1D, BRINP1, PDGFRB, MAP4K5, NODAL, NKTR, ADAMTSL1, IL13RA1, FEZF2, TUBG1, PAN3, FOXQ1, JADE1, SLC20A2, CCNYL2, CHTF18, GATAD2A, RHOT2, CCL2, ARHGEF6,
SLC25A35, CCDC169, SMAP2, FKTN, PPP6R2, PGF, PRR27, PITPNC1, TOX2, ARID4B, NECAB1, HSDL1, ZC3H12A, ODF2, ZNF462, PCNT, EPB41L2, ARHGAP24, PRRX1, CCDC74A, PPM1B, ABHD2, SHISAL2A, CAMKK1, EHBP1L1,
PLXND1, RAB17, AADACL4, NLRP12, RAB3IL1, FGFRL1, ETV3, AGO2, PORCN, SBSPON, ELOVL2, TUBB3, EME1, FOXA3, PLXNB2, AGER, CERT1, CUEDC1, PEBP4, C2CD4B, ST8SIA2, TGFB1I1, KPNA1, RNF157, FSCN2,
NETO2, CEP19, GATD1, PPAN-P2RY11, SHISA3, MCMDC2, NTRK2, HYPK, MAGEB1, TNNI3, CSH2, STRC, LYL1, UPF3A, DNAAF3, ITGA9, MTA1, LIG3, EPSTI1, DACT2, SH3PXD2B, VEGFB, C1QTNF12, GSC, TCAF2,
ITSN1, PKM, COL9A2, ESRRA, SLC25A37, VCL, C1QL1, GBP2, GGA1, CTXN1, TLE2, PKN3, ETNPPL, FAM168A, TMEM131L, ARHGEF10, ZNFX1, PXN, ALPP, PLCB2, SEMA4A, CRELD2, LGALS1, SLC5A9, TNFSF14,
RECQL4, BCOR, SLC10A4, KCND3, PCDHB10, PLXNA3, TUBA4A, CBR4, CDR2, PATE2, AJAP1, UCP2, RGS5, CHKA, PXMP4, PRDM14, ESRRB, FHOD1, KCNS1, CRACR2B, HOOK1, SHISA2, DDX51, PIGX, PDLIM5,
CKM, INO80D, SEMG1, LDLR, IL6, GRIPAP1, RCOR3, CDAN1, RERE, NACAD, FAM53A, YWHAE, F3, JHY, GUCY2C, NRG1, CCNA1, PHC1, ZSCAN2, ZFPM2, FERMT2, OLFML2A, PDLIM3, CCDC88A, FAM169A,
TUBB2A, FSTL5, TSPAN4, SKP1, BEX3, L1TD1, RAD9A, TM7SF3, HSPA12B, SEC61A2, DKK4, LRRN4, AGFG1, DNAJB12, BATF3, GDI1, HDC, ZNF506, HAUS7, FOXC1, TMEM266, SPP1, RRBP1, KIF22, SOCS1,
MAOA, CLOCK, PTTG2, SCD, NRP2, COPS7A, CER1, TNFSF15, FOXF1, STK36, UCK2, LTB, KLHL4, ZC3HAV1, GUCA1B, LILRA1, ANO8, UBA52, CEP95, PLXNB1, RIMS2, BARX1, EYA3, GALNT2, LIX1L,
GRM4, KCNK6, IFITM1, DEAF1, GMIP, HYKK, CFAP418, ECM1, TUBGCP6, ZC3H4, MS4A8, WNT3, DCAF11, KIF17, ADORA1, DPPA2, AKR1B1, ST8SIA4, GPN2, WFDC2, MAGI1, ST3GAL5, MEGF6, SPOCK1, ASCC3,
PROK2, TENT4B, CYLD, TRIM77, PIDD1, PDE4B, GYPA, FAM222B, HPS5, SPAG16, ITPK1, CTAGE6, GALE, AURKB, MICAL1, MMP28, FAM162B, TRIM51, ABCD1, HOXB5, NFKBIA, CLDN11, DENND2A, MFRP, OSBP2,
CALCR, LRP8, TNFRSF1B, PAX6, CABYR, CDR2L, RAD21, SPIRE1, PAK2, KLHL28, POLH, DLG4, PIPOX, TAGLN2, KCTD2, COA8, SLC47A2, UTF1, KIF2C, ZNF618, GAS2L1, CEL, ANKDD1A, ADGRL1, SLC4A7,
ZNF668, PKN2, ISG15, MESP1, HSD17B4, NKX2-5, TEDC2, COPS6, WASF2, DOK4, EIF5A, SATB2, SPARC, CHSY1, PKNOX2, PTPN6, NUS1, BBS4, SCARA5, RPL36A, MYL7, RAB34, COL13A1, KMT2B, FGD5,
LRRC45, FKBP14, NTS, TM4SF1, ALPK2, TRIM49C, ZMYND19, AMHR2, TNFAIP2, LRP3, ABCG4, MAP3K1, GRPR, NFAT5, DDX55, MMP2, MLLT11, RAC2, PSG1, ZNF486, CXCL6, TIPE1, SLC4A11, PIM1, TASL,
GSK3B, RETSAT, VWF, SREBF1, ACSM4, C1QTNF6, HTR2A, ROBO3, GLIPR2, RFX1, ITCH, HMGA1, NKD1, PIF1, RFTN1, HEG1, ALDH3A2, CHRNA5, AKAP17BP, NPEPL1, MGAT5, IL10, TERF1, WASH4P, DLG3,
SOX18, BBS9, EIF2AK2, ACADSB, CELF2, PSTPIP2, ARAP1, HSPA5, NR5A2, ADA, TNFRSF10B, CDK14, GABRB3, HTRA1, ANKRD13D, HMBOX1, TEAD2, PHRF1, TMEM132D, LRIG1, TAF6, LMTK2, RHOQ, PLAT, RDH13,
RNF24, OR1J1, PLCXD1, PRODH, FGF17, OSBPL8, CCDC50, NDUFAF5, SLC7A6, CAVIN3, INTS6L, CD48, LPAR6, ST6GALNAC2, BMPER, GJA4, EIF2AK4, MYO1G, GRM2, METTL21A, SACS, PTMS, PSMB8, DHX38, DGKQ,
AFF1, KIF20A, CACNA2D3, ZNF786, GALK2, TRIM49D1, SPRY2, SYNCRIP, FOXI2, ATP8B2, MICA, FGD1, CDKN3, PRR5L, TDRD1, PLXNA2, MMP23B, PEG10, PFN1, COL27A1, ASPHD2, HECTD2, NLGN4Y, NSD1, TLE5,
TRIM64, RAP2A, TRIM64B, CA12, CARD11, FYTTD1, OVGP1, SMPDL3B, MRGPRF, TRH, CROT, RAB27A, TMEM201, COL26A1, TPM4, ARHGEF39, TNK2, ZNF557, C1QL4, SPRED1, SLC4A8, DKK1, CTNND1, NCKAP5L, NFASC,
SLPI, ZYX, GREM1, AURKA, GBP3, PDCL3, NCK1, PLXDC2, GARIN1B, SDF2L1, PTPN12, SLC30A4, FGD6, SNX16, RHBDF1, LPAR4, CEP55, MCU, SAPCD1, VAPA, DEF8, CPNE7, SPRY4, PLXNA4, CDC45,
TMEM17, SCRN1, TNC, UBR5, CHST7, CNPY4, NES, TDRD7, ANKRD6, UBR3, ASPM, SIPA1, EOMES, HAUS2, PCOLCE, EID2B, DHCR24, FADS1, LILRB1, ZNF722, PPP1R14B, TROAP, CAPRIN2, NFIA, DNAJB5,
CHD3, SCNN1B, RASSF6, RHOBTB3, SP5, GYPB, TRIM52, ANGPT2, KCNG1, DDB1, ANKS1B, GPR3, SUGP2, ZNF735, MICB, RASL12, G6PD, MAGEB2, PRRC2A, TAS1R3, USP3, PLLP, ST3GAL2, PMP22, NUCKS1,
SHC3, FST, CNN1, NTHL1, NTRK1, LRAT, CYP26A1, TBC1D22B, PRPS1L1, RHOA, DUSP19, RORB, CAPN12, VGF, LEFTY2, PPA2, GAP43, CENPW, CORO1C, SPTLC1, PSG8, ZMYND8, CAPS2, JMJD7-PLA2G4B, TPM2,
SLX1B, H2BC5, SHROOM4, IL4R, HYOU1, IFITM2, NPTX1, PAXBP1, ELAVL1, HP, DMC1, UAP1L1, CORO2A, VIPR1, CSTF3, THOP1, SYAP1, TRIP10, DCHS1, PILRB, SLC26A1, PCDHA3, FBXO34, CBX6, FBLN1,
DENND2C, ZAP70, AP1S2, CTAGE8, PPP1R16B, PLPP4, GRIN3B, PTGFRN, GBP1, MBD3L5, TAP1, SURF6, PCDHB9, PROCR, RAB15, CDKN2B, AGAP3, YPEL4, SLC9A5, BDP1, CASK, ZNF419, COL5A2, CCDC136, ZNF275,
NR0B1, STMN2, TRIM64C, TMEM229A, ARHGDIA, KRABD5, PPFIBP1, FOXM1, TRIM43, VPS41, UVSSA, DENND5A, PHACTR2, FAM78B, ECPAS, FBLIM1, GNB4, FOSL1, ZIC2, TENM3, SNRPA, PTGR2, NET1, ACSL1, XTBD1,
TIPRL, EPHB2, FEZ1, ZNF280C, CLCC1, RBPMS2, PHIP, TSHZ3, CDK11B, TNNT1, DNAH2, ZNF679, SS18L1, ADAMTS6, FAR1, DDX31, PCDH10, CENPV, MFHAS1, GTF2A1, CNTNAP1, MME, CYP2S1, HECW2, DIPK2A,
MPST, SALL4, ENO3, RASA3, CLMP, CRYGD, SFRP2, CHEK2, NRBP2, TCF4, G6PC3, COL1A1, HS3ST3A1, ATF2, PPP2R2B, RAB4B, TNRC6A, PRND, IL17RD, TPPP3, NOC4L, ACTN1, PPP2R2C, C2CD2, ARID2,
ELMO1, LRRC20, KMT2E, KEL, ZNF558, ZNF266, DYNC2I2, CNTRL, MEIS3P2, PARVB, MAGEB4, ATXN2L, ADORA2A, ZKSCAN1, HMCES, NOG, ATOSB, SLTM, RADIL, CD320, NFIB, INPP5D, SLC9A9, ZBTB40, THUMPD2,
SORBS1, SMC4, SPINT3, NUBPL, EDA, RBPMS, TMEM100, ACTG2, SLC14A1, RIPOR2, LRRC8E, ALPI, FOXD1, TRHDE, BCAR3, IL22, PIM2, CD14, IER3, BMP8B, ARL6IP4, HACD4, RFPL3, LILRA6, PSEN2,
CYP27A1, MSN, NUDT10, LMNB1, RFPL2, FMC1, MNX1, EXTL3, ACHE, PTPN22, SLC52A1, LPIN1, SH2B3, CRMP1, SCARF2, KCNN2, PSG4, ASZ1, PGM5, LAMC3, GCLM, FNBP4, VANGL2, BANF1, LPP,
EPHA1, CFAP410, FHIP2B, RRM2B, SMO, KATNAL1, TRIM51G, PHLDA3, SPDYE4, ALDH1A3, PTP4A3, SSUH2, AKT1, CDK2AP2, TCAF2C, RRAS, PRSS23, EXO5, AKAP13, LILRA2, LGALS12, FHL3, INKA2, SEMA3A, PMEPA1,
CGNL1, ADD2, RNF19A, PNPT1, HSP90B2P, LIPG, CHST9, SLC17A8, WBP2, KYAT1, BIRC3, TRIM49D2, DENND2B, SOCS7, ACSL4, APOBEC3B, PPARGC1B, ATP2A2, SH3BP4, NFE2L3, TRIOBP, CSRNP1, PTPN7, AIRE, SLC47A1,
CD44, SLCO3A1, CRCP, COL1A2, TP53I11, OLFM1, ANO1, RRP9, HPS1, MEIS3, UPP1, RIMBP2, EPOR, KLKB1, NOP2, FAM229B, CSMD2, PREX1, CAMKK2, TGFB3, EOGT, ETV6, PSG3, CCDC150, COL11A1,
PFKFB2, PYROXD2, SLC25A25, APOBEC3G, CD68, NINL, DDX12P, ENTREP1, CAVIN4, OCIAD1, NPM3, LTO1, NUFIP2, GPX2, MAFG, MDN1, KRTAP8-1, ARL4D, KCTD6, RFX5, CCNJ, VAMP8, OLR1, HSBP1, GADD45B,
DNALI1, BCL7C, CHD8, GJC1, MKRN4P, NTN4, STOX2, TBC1D2, NLGN2, RNF213, PLSCR4, NSMF, HSD17B14, ALPL, GDF3, HROB, N4BP2, SYTL2, SLC25A52, CHAF1A, TDO2, GREM2, CDH4, IMPDH1, TMEM91,
ACVRL1, MATCAP1, RGS11, COPG1, ADGRA2, KLK7, FGD4, GKN2, TFPI2, TCIRG1, ZNF880, SV2A, BUD23, RFPL4A, TCF3, EWSR1, CMKLR2, E4F1, CKAP5, ZNF827, HSP90B1, HERC2, OTX2, SH3BGRL3, FXYD5,
CTTN, RAPGEF3, ARAP3, STAT6, WASH3P, DNAJC28, SMIM14, ANKS3, CREBBP, CEACAM5, GDPD1, BMP1, BRWD1, HBQ1, DDX56, CPAP, TIAM2, DHX33, PLD5, ETNK1, BAZ2B, ADAM23, PPARGC1A, PRDM1, NTN1,
NACC2, C5, PLEKHA1, MPRIP, LBH, DUS3L, ADAMTSL2, MVB12A, KCNK5, GRIA3, ZNF561, RCC2, CPT1C, ARHGAP11A, DYRK2, LLPH, CDC42EP5, NUTF2, SPN, RGS10, UIMC1, WASH6P, PRICKLE1, MYO3B, GLIPR1L1,
CDCA7, MOK, STMN3, COL6A1, SNORC, CEACAM1, HNRNPA2B1, TRIM47, MBTD1, LEP, HOXB8, CEACAM6, CYGB, TMC6, MBD3L4, MYT1, RERGL, COL6A5, STEAP3, EFHD2, ENO2, GABPB2, CLN8, PPAN, CTSA,
MEX3A, NCS1, ASAP3, CCDC81, CCKBR, ACLY, TRIM49B, PLA2G2D, BHLHE22, AFG3L2, PTPRD, ZDHHC8, ST8SIA1, CCDC34, SEZ6, HDAC8, SLC6A16, ALDH16A1, RALYL, NME4, NEK8, TRIM49, DTYMK, TMEM106A, MICOS10-NBL1,
IDE, TAOK1, ZBTB3, FOXA2, ACAP1, KCNH6, ACYP1, HK1, GMEB2, RENBP, ZRSR2, RGMA, MYL9, DBNDD2, CEACAM7, MTMR11, ROR1, SPOUT1, CAV2, CCNYL1, COX7A1, ADRM1, QTRT1, FAM174B, DGKB,
TCN2, PELI1, SRY, FLNA, SH3PXD2A, FAR2, GAL3ST1, HJURP, EPS8L1, SGSH, PLPP2, TMEM74B, RBM6, PHF19, EIF3B, IP6K2, CACNA1E, SERINC3, CSH1, SYNJ2BP, YRDC, TRIB2, CCDC28B, SOCS3, MAPK10,
IFI30, UBE2C, PSMD1, DDB2, PPP1R10, B9D2, PLBD1, BLOC1S6, TAOK2, EML2, SBK1, CDKN2A, SIPA1L2, SLC7A14, MBOAT2, BEGAIN, MINAR1, VSNL1, ALDH8A1, INPPL1, USP48, NCAPD2, DDX11L8, ACTR1B, FZD5,
TNPO1, SYT4, CCNYL3, ENC1, SPRED2, WASH2P, ZNF608, PRSS12, GLI3, MBD3L2B, MEGF9, PHAX, TRIM43B, PTPRZ1, HPR, TRIM46, ETFB, EMP3, COQ10B, SEMA5B, UROD, ADCY3, MAMDC2, CRYBA2, BAG3,
WDR90, LZTS1, BLZF1, GPC4, SDC2, TPST2, ACTA1, MMP16, DIAPH3, TAF15, KCNQ2, DHCR7, XRCC2, LRRC2, DNM2, PPP2R3A, TIMP1, SEPHS1, GUCA2A, WSB2, LHX1, CTAGE9, SPART, SLC35E1, COL7A1,
SON, SLC39A1, RASL11B, SLC15A3, CHST3, LRIG3, ACOT9, VASH2, MBD4, LILRA4, CAP2, ZNF322, NXN, ZNF562, CDK11A, JMJD1C, CACYBP, MCM5, WNK2, LGI4, COLEC10, KCNB1, FARP1, SEMA6D, CD79B,
RNF10, USP44, SNAPC1, DAAM1, NRP1, ZIC3, PDZD4, VAV3, PAQR6, RTKN, HNRNPL, TMEM132B, TET1, RAD51, CHRM3, AASS, IRF9, RBBP4, ZNF398, KIF26A, TRIB1, COL23A1, AEBP1, MBD3L2, ZNF483,
SLC6A8, SEMG2, AKR1D1, KCNC4, KIF5C, SULT1A1, RBM24, GNL3L, DRAM1, ANKRD44, RBM20, HDGF, DDX39A, CRABP1, SEC62, ABLIM1, PODXL2, DCLRE1C, KLHL17, PLEKHA6, PPRC1, OR52A5, TNFRSF10C, SMC1A, SRC,
TBXT, ADAP1, NTMT2, KLK6, DLL3, SLC45A3, RGS12, CERS4, RBPJ, RAI14, PTCHD1, PGAP6, MATN3, LRRC8B, SMARCAD1, NKD2, MLKL, TMSB15A, CDC25B, EBI3, PCDHA2, CLIP2, SNRNP70, SEMA5A, CCDC74B,
B3GNT5, GPR37, PLAUR, POFUT1, NPR2, MYL4, LRRFIP1, HMG20B, MT3, REXO1, CADPS2, HSD11B2, GCNT3, CPE, MERTK, TBC1D32, APOBEC3F, KIF21B, ZUP1, PTTG1, AHSA1, MID1, LILRB5, PGGHG, RIT2,
ADGRG2, ECSCR, ARFGAP1, APLNR, SAFB2, INPP4A, FAM110D, EPHA2, SLC52A2, MIGA1, TTYH3, EGF, NLGN1, TMEM156, KAZN, HHEX, SULT1A3, TNFRSF10A, ANKRD29, APOBEC3D, GPR162, GYPC, AHR, TBC1D16, GH1,
PSG9, PMEL, FGF19, AADAT, ITGA5, ATP8B3, CCNT1, FAM24B, BIRC5, PLAU, KLHL27, CLSTN2, P3H1, HIP1, ITK, A4GALT, RPS27L, ALMS1, SLC46A3, NUAK1, ARL3, DTX2, GMPPA, FAM193A, SLX4,
GRP, ANO4, ACTC1, FKBP10, CLCN7, ARHGAP33, NRK, NEB, PDCD4, PPP1R1B, SPTBN1, FCGR3B, CDKN1A, ABCA7, ETV4, GTF3C1, BRDT, SCRIB, AKAP17A, NR2C1, C1GALT1, ATL3, PLPPR5, SULT1A2, GAD1,
RDH16, COLEC12, SLCO5A1, CKMT1B, ENAH, ABCB6, CTAGE1, ABCG1, KCNH1, DLG2, PPFIA1, SPON1, CRHBP, KLF15, ARHGAP28, SOX17, SETD1A, BHLHE40, CDA, WDR75, ABRAXAS1, LRRC32, PRKD2, OXTR, TGIF1,
ZC3H13, SLC2A6, FMC1-LUC7L2, LMCD1, MAPK8IP1, SLC36A4, RALY, ADAM9, IL18BP, MAGT1, GNG11, MOBP, MRPS16, NUDT11, CFLAR, TESMIN, ZDHHC1, BRF1, LRCH3, SMARCD3, IRGQ, PDHB, CNN2, CACNA1H, AEN,
GPM6B, DRC4, DST, ARL16, COL9A3, APBB3, FAM24A, SPATA13, SAMD4A, SETX, HTR3A, BMP2, E2F3, DSEL, PCYOX1, SERHL, CBR3, ANKRD1, ZMAT3, LAG3, NDRG3, ARHGAP22, SYMPK, MYOZ3, NUDT15,
TMEFF2, NPW, GRAMD1A, NPPB, BAZ1A, ARHGEF4, CUX1, CABLES1, CPT1A, PTPN14, ADAMTS8, SPEN, CDK3, NMRK2, CSF2RA, ZBTB8A, FAM222A, SSTR2, TRAK1, WIPF1, BRSK1, TMEM121B, VANGL1, COL6A6, TAGLN3,
GALNT3, UNC79, UBA1, PSME4, CDK10, TPCN2, MAMLD1, SLF1, SPRY1, NANOGP8, DAPP1, GLB1L3, CREB5, JUN, PCED1B, ZGPAT, ATP13A3, MEST, SFRP1, CXCL14, ATG10, PLK2, TRPV2, TIPARP, CES2,
LYPD1, MAFF, NR2E3, CCDC125, DNMT3B, DTNA, CHST8, MANEA, ANXA1, THY1, AGL, EHD4, TLNRD1, PACSIN3, NELFCD, EIF2S2, PTTG3P, HYAL1, ACVR2B, KIFC1, ITPR3, GATA4, RNASEH1, EBF2, OR51F1,
NANOGP1, OPLAH, PTBP2, SFSWAP, PLEKHO2, PRRX2, S1PR5, PIK3CD, MAP3K12, DMTF1, MEIS3P1, GAL3ST3, SPACA6, PDIA4, NUSAP1, DUSP5, IGFBP5, SCMH1, IL34, AKIRIN1, FZD2, DGKA, COX19, S100A4, GAL3ST4,
LILRB2, CEP85L, CEP135, RAB12, ATP2B4, HES6, TNFRSF10D, TRAF5, TDP1, CYTH2, IKBIP, ANKRD9, ACOT7, RRAGD, SLC12A4, WASHC1, CDC14A, FAM184A, RAB37, UNC93B1, CSGALNACT2, GPR158, FZD7, APOBEC3H, QPCT,
GFPT2, TPX2, GYPE, ETV5, DDX11, F12, ANKFY1, ESPL1, ABCA4, ACKR3, CAV1, IGFBP4, L1CAM, PDE4C, IL17RA, MMP15, HDAC7, MVB12B, SPATS2L, VARS1, NTM, GOLGA2, PLXNA1, CCDC106, PRKCQ,
EIF5AL1, MMP9, INPP5E, BBS7, MRPL57, FCSK, TWIST1, FDPS, PRKY, LTBP4, TDG, GPR183, RUNX1T1, XAF1, ABHD12B, VRTN, LAPTM4B, NABP2, DZIP1L, IL1RAPL1, ARRB1, PRR11, LMNA, MFAP4, USP32,
KLF17, EML3, HNRNPAB, GAL, DUSP8, SP1, SNX8, CXCR4, ZSWIM6, SH2D5, LSS, EGFLAM, HPS4, NAGLU, PLA2G3, RPS15, SEMA3E, HCFC1R1, PCBP4, ZRSR2P1, WDR74, CENPE, PHLDA1, SETBP1, MRGPRG,
KDR, CCL26, RASSF5, ZNF341, STC1, GJB3, AQR, CHFR, FURIN, STX2, CDC50A, PRKCI, SRGAP2, DIO3, MADD, SHC1, JAG2, TBX1, LMO3, PEA15, CMBL, PYCR2, DYSF, BST2, DRD1,
LMNB2, TPP2, CDC20, GLS2, SAMD3, CSF3R, GH2, PBX4, MTF2, B4GALNT4, NLGN4X, TRA2A, ZNF652, LRRC3, PPIG, AXL, PPP1R18, RNF125, CCN1, RHBDL2, QRFPR, KCTD7, LILRA3, NANOG, PLCH2,
STRIP2, NHLH2, KRTAP4-11, GPSM2, HOXB6, LSM14A, NFATC1, CDH2, GADD45A, PGAM5, FNDC4, VWA1, MPP3, CCND1, SOX2, CTAGE4, RIOX1, MAP4K2, ACACA, ADAM19, MYO18A, RBM25, SORCS1, EIF5A2, RCOR1,
HNRNPU, IGSF21, PDLIM1, TMEM63A, SAPCD2, LARP1B, KCNF1, PRELID3A, NDRG4, RTN4RL1, ABTB2, SULT1A4, FAM89A, SRGAP1, NBL1, SERHL2, MYL10, FOXJ2, HELLS, CACNA1I, LUC7L, BAX, CXCL5, PRKX, TMEM185A,
NOP56, CBX7, SLX1A, ETS1, NSD3, LCK, VPS13C, ACTN3, LBR, TRIM13, MYRIP, TFF3, USP49, LTB4R, CPXM1, LRRC8A, CCSAP, SH3BP1, CREB1, ANKRD28, PRSS53, IQSEC1, DMRT3, ZNF692, IFITM3,
BBC3, SEMA3F, CNTNAP2, PDE9A, SLC4A5, MGAT4C, RAI1, RAB13, ADD1, MIXL1, GPR83, TRIM71, PSG7, FCGBP, SHCBP1, BLVRA, SLC30A3, COL8A1, CCDC3, POU2F1, TCL1B, ACIN1, PPM1K, SLC25A51, ZSCAN10,
DUSP6, GRK6, LRFN5, SLC39A8, GMEB1, ODAD4, TAGLN, KIF1B, S100A11, SNAPC4, ZNF451, S1PR3, ZSWIM4, USB1, KIAA0408, USP13, TRPM5, P2RY1, ZNF18, RPL7L1, BMP8A, HAGHL, FSD1, RPRML, MAT1A,
RAP1GAP2, MAPK8IP3, GMPR, ARHGAP21, NAPB, MBD3L3, DTWD2, ETS2, SNAI2, EVI5, DDR1, PSG6, ENTR1, C1QTNF5, TCAF1, ITGB5, HSD17B7, LRWD1, IL18

Set: PMC9461288-13287 2022 3160 MOESM1 ESM.xlsx-GSE66282-DOWN-GSE66282-DOWN Changed Genes List
Study: PMC9461288, GSE66282
